# negative regulation of endothelial cell chemotaxis

Organism: Sus scrofa
Source: Gene Ontology annotations
Aspect: biological process
Evidence codes: IEA electronic annotation

Any process that stops, prevents or reduces the frequency, rate or extent of endothelial cell chemotaxis.

Genes annotated directly (2):
- HRG (histidine rich glycoprotein): involved in, IEA
- NOTCH1 (notch receptor 1): involved in, IEA

Identifier: GO:2001027
Parent terms: is a negative regulation of endothelial cell migration; is a negative regulation of chemotaxis; is a regulation of endothelial cell chemotaxis
Regulates: negatively regulates endothelial cell chemotaxis
